MP_ABNORMAL_SPERMIOGENESIS
Mus musculus, MSigDB 2026.2.Mm, Mammalian Phenotype Ontology

anomaly in the process by which a spermatid transforms into a functional spermatozoon

Exact source: MP:0001932

Members (236):
1700052I22Rik 4930590J08Rik Acrbp Actl7b Actl9 Actrt3 Adad1 Adad2 Adcy10 Adcy3 Agbl5 Agfg1 Ahr Akap9 Amph Arl2bp Arrdc5 Arsa Asb17 Atp1a4 AU040320 Axdnd1 Baz1a Bmp8a Boll
Brd7 Brdt Brwd1 Bscl2 Btbd18 Cabcoco1 Cabyr Cadm1 Camk4 Capza3 Catsper3 Catsper4 Cby3 Ccdc136 Ccdc146 Ccdc157 Ccdc178 Ccdc183 Ccdc38 Ccdc42 Ccdc62 Ccdc63 Ccdc87 Ccer1 Cdk2
Cep131 Cep70 Cep72 Cep78 Cetn1 Cfap119 Cfap54 Cfap61 Cfap65 Cfap69 Cfap91 Cftr Chd5 Cib1 Cibar1 CK137956 Clcn2 Csnk2a2 Cst8 Cstf2t Ct55 Cyp19a1 Dcaf17 Dcun1d1 Dhh
Dmc1 Dnaaf3 Dnah17 Dnah2 Dnmt3l Dpcd Dpy19l2 Drc1 Ehd1 Ehd4 Elmo1 Emc10 Etv5 Fads2 Fam170a Fam209 Fancg Fbxo24 Fbxo7 Fshr Fsip1 Fyn Galnt3 Gba2 Ggnbp1
Ggnbp2 Gmcl1 Golga2 Golga3 Gopc Gorasp2 Gtf2a1 Guf1 H1f7 H3f3b Henmt1 Hipk4 Hook1 Hspa4l Ica1l Ift56 Ing2 Ip6k1 Iqcg Jam3 Katnal2 Katnb1 Kcng4 Kcnj6 Kcnu1
Kdm3a Klhl10 Kmt2e Kpna6 Lipe Lrguk Lztfl1 M1ap Map2 Map7 Mertk Mex3b Mfsd14a Mfsd6l Mkrn2 Mycbpap Nectin2 Nf1 Nphp1 Oca2 Odf4 Orai1 Osbp2 Pafah1b1 Parp11
Pcsk4 Pdcl2 Pfn3 Pfn4 Pick1 Pkdrej Pla2g3 Pms2 Ppp1cc Prdm9 Prm2 Prnd Qki Rara Rbm5 Rbp4 Rfx2 Rimbp3 Rnase9 Rsph1 Rsph6a Scml2 Sec23ip Septin12 Septin4
Setx Sirt1 Six5 Slc22a14 Slc26a8 Slc4a2 Slc9a8 Smap2 Smpd1 Sox30 Sox8 Spaca1 Spag17 Spag4 Spast Spata16 Spata20 Spata46 Spata6 Spem1 Spem2 Ssh2 Ssmem1 Styx Sun3
Sun5 Sypl1 Taf4b Tarbp2 Tasp1 Tbc1d20 Tbpl1 Tdrd5 Tent5d Tex19.1 Tex38 Tex44 Tex50 Tmc7 Tmem203 Tmem225 Tmem249 Tmf1 Tmprss12 Tnf Tnp1 Tpgs1 Tsga8 Tsks Tssk3
Ttc21a Tysnd1 Ube3a Vps13b Vps54 Wdr62 Wfdc15a Xkr8 Zdhhc19 Zfp628 Zpbp
